Human betaherpesvirus 6 U85, OX-2 homologue (gene: U85)
Homo sapiens, Enrichr library Virus-Host PPI P-HIPSTer 2020

Set type: human proteins that interact, or are predicted to interact, with a virus or viral protein
Resource: http://phipster.org/

Genes (439):
VSTM2B, RAET1L, HLA-A, PDCD1LG2, FLT1, EGFR, FGFRL1, BTLA, IGSF5, RAB34, SCN3B, BTNL9, CEACAM6, JAM2, SIGLEC8, GPA33, TERF2, ESAM, RAET1G, CD200, PTPRQ, ROR2, CD300C, LY6G6F, AMY2A,
CNTN4, CEACAM18, SCN2B, BTN2A2, RIMBP3, PIK3R1, ARHGEF11, NPHS1, LIFR, PTPRM, CTLA4, THPO, MXRA8, TRGC1, AZGP1, VARS1, UBB, THY1, ICAM2, IL40, CD3E, ICOSLG, YWHAZ, KIR3DP1, MPZL3,
UBC, BTN3A2, VSIG8, PXDN, NECTIN4, LYZ, HSPA5, RAPH1, FGFR1, NEO1, SIRPD, HLA-DMA, PDGFRL, KAZALD1, TREM2, YWHAE, TRB, MOG, CD300A, CNTN6, RALA, LRRN4CL, VSIG1, DCC, RAP1A,
PDCD1, HLA-DQB2, VEGFA, CD244, CBX1, MICA, MSN, SLAMF8, PAN2, FGF2, CD200R1, NECTIN1, LAIR2, TRBC1, ULBP2, SPACA3, YWHAH, HLA-DRB3, HEPACAM, DDR1, MYBPHL, YWHAB, PSG4, INSRR, FCGR1BP,
RPL13, FGFR2, SRPK2, ARHGEF4, SIGLEC1, JAM3, AXL, OBSCN, RAP1B, TMIGD1, OPCML, HRAS, IL1RAPL1, RAB9B, LAIR1, LTA, NCR3LG1, MYLK, ROR1, CADM2, ISG15, CD300E, HLA-F, SIRPA, PRNP,
UBD, HAVCR1, GRB2, KIR2DS4, VCPIP1, IGSF3, NECTIN3, IGSF6, IGSF9, CNTN5, NEDD8, CCL2, CD79B, STMN4, MYBPC1, LRRC24, NPTN, KDR, SDK1, IGFBP7, CD1C, MYBPC3, CBX5, SMAD3, LYZL1,
RIMBP3B, APP, NTRK1, KIR3DL2, CTNNB1, CDK2, KIR2DL5B, MMS19, LINGO1, PDE4D, NID1, CEACAM20, VSTM4, SIRPB2, MFAP3, TRIM28, AMY2B, TTN, NRCAM, TARM1, B2M, LILRB2, TAP2, MYOM1, NRG1,
IGDCC3, CD200R1L, TAPBP, DIAPH1, CD80, SUMO2, ARRB2, PTPRS, LILRB4, F3, CCL8, NCAN, NEXN, ESR1, BRCA1, CD300LG, MYBPC2, ERBB4, FCRLA, NRAS, NRG2, KIR3DS1, SIGLEC11, HSPG2, UNC5A,
PSG8, HLA-H, SMN1, ARF6, PLXNA3, MILR1, MUSK, IGSF1, LILRA1, IZUMO1, KIR2DL1, LYZL4, LRIG3, PTPRC, TRDC, ITGA1, ALPK3, ERBB2, HLA-DQA1, TRBC2, CRTAM, MYOM2, SPACA5, IGSF9B, CXADR,
SLAMF6, UBQLN4, CD274, PTPRF, EZR, PSG2, SUMO1, SIGLEC6, CADM3, SIGLEC15, FCGR2A, LILRB1, TAPBPL, ITGB1, IL1R2, CD8B, GP6, HSPA4, PTPRB, IGF1R, KALRN, IGSF8, CRLF2, PAPLN, DAAM1,
FMNL1, VSIG2, SLAMF7, FGFR4, YWHAQ, CEACAM1, ALPK2, EP300, NCR2, HLA-B, SIRPB1, BTNL2, RASL12, MPZ, FGF17, OBSL1, HHLA2, TREML4, ROBO2, HLA-DOA, PXDNL, HLA-C, HMCN2, PSG5, CUL3,
FGF7, CADM4, MYOT, CD300LD, Q6P2N6, NCR1, DTX3, TIGIT, HAPLN4, ILDR1, RAB5A, MGMT, CBX3, IGSF21, ICOS, IGLON5, TRGC2, RAD23B, FBXO11, BCAM, SCN4B, FCMR, CD226, STAT1, MPZL2,
RAET1E, TIMD4, ITGB4, PSG7, ULBP3, PALLD, ITGA2, KRAS, VSTM5, TRBV12-3, ITGA4, SIGLECL1, VCAM1, SCN1B, LMO2, FLNC, VWF, PFAS, TREML2, UNC5C, BAG3, LILRA5, DIRAS3, MYOM3, LRFN4,
HLA-DRB4, VSIG10, VTCN1, VEGFB, FCGR2C, KIR2DS5, LY9, CEACAM16, VSIG4, TRA, ATP1B1, CEACAM3, DSCAML1, HLA-DRB1, CUL1, HAPLN2, ELAVL1, ROS1, TMEM81, HSP90AB1, ULBP1, IGFN1, SDK2, TRGV3, FGF3,
CSF1R, KIR2DL2, EVL, KIR2DS2, FASLG, ERBB3, VSTM2L, NID2, SQSTM1, PDGFRA, CD83, DSCAM, SIRPG, CEACAM19, FLNA, PRTG, VPREB3, LCN2, MEX3C, PDGFB, TERF1, KIR2DL5A, FGF22, HLA-DOB, ICAM1,
PGF, LYZL2, LILRA3, VSTM1, PILRB, MPZL1, HLA-G, BTNL10P, KIR3DL1, FLT4, NPM1, CD7, LILRB5, CSNK2A1, HMCN1, FCAMR, EPHA7, PTPRD, KIR2DS1, PSG11, CLMP, CD79A, ADAMTSL1, VCP, FN1,
INSR, PSMD4, BTN2A1, KIR2DL3, NEGR1, PTCRA, CEACAM4, BTN3A1, HLA-DRA, WASF1, KIT, TP53, STAT3, IL18BP, CD4, CHL1, NECTIN2, TARS1, RAB6B, SORL1, PILRA, A8MT79, VEGFD, SLAMF9, IGSF11,
SPEG, CEACAM21, SFN, LSAMP, ADGRA3, MYPN, SRC, CDH1, FCGRT, FLNB, CD8A, ADRB2, YWHAG, HAPLN1
